GO term: chromatoid body
Species: Canis lupus familiaris
Database: Gene Ontology annotations
Description: A ribonucleoprotein complex found in the cytoplasm of male germ cells, composed of exceedingly thin filaments that are consolidated into a compact mass or into dense strands of varying thickness that branch to form an irregular network. Contains mRNAs, miRNAs, and protein components involved in miRNA processing (such as Argonaute proteins and the endonuclease Dicer) and in RNA decay (such as the decapping enzyme DCP1a and GW182).
Identifier: GO:0033391
Parent terms: is a cytoplasmic ribonucleoprotein granule
Aspect: cellular component
Evidence codes: IEA electronic annotation; ISS sequence or structural similarity

Genes annotated directly (1):
- TDRD5 (tudor domain containing 5): located in, ISS

Genes annotated directly: located in, IEA (7):
CLOCK, DDX25, PIWIL2, PRRC2A, SMG1, TDRD1, TDRD7
